Gene list: GOMF_STRUCTURAL_CONSTITUENT_OF_SKIN_EPIDERMIS
Species: Mus musculus
Database: MSigDB 2026.2.Mm, GO molecular function
Description: structural constituent of skin epidermis
Exact source: GO:0030280

Members (59):
- Flg (filaggrin)
- Gm5478 (predicted pseudogene 5478)
- Krt1 (keratin 1)
- Krt10 (keratin 10)
- Krt12 (keratin 12)
- Krt13 (keratin 13)
- Krt14 (keratin 14)
- Krt15 (keratin 15)
- Krt16 (keratin 16)
- Krt17 (keratin 17)
- Krt19 (keratin 19)
- Krt2 (keratin 2)
- Krt20 (keratin 20)
- Krt23 (keratin 23)
- Krt24 (keratin 24)
- Krt25 (keratin 25)
- Krt26 (keratin 26)
- Krt27 (keratin 27)
- Krt28 (keratin 28)
- Krt31 (keratin 31)
- Krt32 (keratin 32)
- Krt33a (keratin 33A)
- Krt33b (keratin 33B)
- Krt34 (keratin 34)
- Krt35 (keratin 35)
- Krt36 (keratin 36)
- Krt39 (keratin 39)
- Krt4 (keratin 4)
- Krt40 (keratin 40)
- Krt42 (keratin 42)
- Krt5 (keratin 5)
- Krt6a (keratin 6A)
- Krt6b (keratin 6B)
- Krt7 (keratin 7)
- Krt71 (keratin 71)
- Krt72 (keratin 72)
- Krt73 (keratin 73)
- Krt75 (keratin 75)
- Krt76 (keratin 76)
- Krt77 (keratin 77)
- Krt78 (keratin 78)
- Krt79 (keratin 79)
- Krt80 (keratin 80)
- Krt81 (keratin 81)
- Krt82 (keratin 82)
- Krt83 (keratin 83)
- Krt84 (keratin 84)
- Krt85 (keratin 85)
- Krt86 (keratin 86)
- Krt87 (keratin 87)
- Krt9 (keratin 9)
- Krt90 (keratin 90)
- Loricrin (loricrin cornified envelope precursor protein)
- Pnpla1 (patatin-like phospholipase domain containing 1)
- Sprr1a (small proline-rich protein 1A)
- Sprr2d (small proline-rich protein 2D)
- Sprr2e (small proline-rich protein 2E)
- Sprr2i (small proline-rich protein 2I)
- Tuft1 (tuftelin 1)
